Gene list: apoc2
Species: Homo sapiens
Database: Harmonizome dataset GeneRIF Biological Term Annotations
Description: apolipoprotein C-II. This gene encodes a lipid-binding protein belonging to the apolipoprotein gene family. The protein is secreted in plasma where it is a component of very low density lipoprotein. This protein activates the enzyme lipoprotein lipase, which hydrolyzes triglycerides and thus provides free fatty acids for cells. Mutations in this gene cause hyperlipoproteinemia type IB, characterized by hypertriglyceridemia, xanthomas, and increased risk of pancreatitis and early atherosclerosis. This gene is present in a cluster with other related apolipoprotein genes on chromosome 19. Naturally occurring read-through transcription exists between this gene and the neighboring upstream apolipoprotein C-IV (APOC4) gene. [provided by RefSeq, Mar 2011] (NCBI Entrez Gene Database, 344)
Set type: biological term
Association: gene-biological term associations from literature-supported statements describing functions of genes
Measurement: association by literature curation

Genes (9):
APOA1, APOA2, APOA5, APOB, APOC2, APOC3, APOE, EGF, SAA4
